response to cadmium ion
Homo sapiens, Gene Ontology annotations

Any process that results in a change in state or activity of a cell or an organism (in terms of movement, secretion, enzyme production, gene expression, etc.) as a result of a cadmium (Cd) ion stimulus.

Identifier: GO:0046686
Synonyms: response to cadmium
Parent terms: is a response to metal ion
Child terms with annotated genes: cellular response to cadmium ion (23); stress response to cadmium ion (5)
Aspect: biological process
Evidence codes: IDA direct assay; IEA electronic annotation

Genes annotated directly (2):
- HAAO (3-hydroxyanthranilate 3,4-dioxygenase): involved in, IDA PMID:12007609
- SLC34A1 (solute carrier family 34 member 1): involved in, IDA PMID:8898024

Genes annotated directly: involved in, IEA (14):
- GCLC (glutamate-cysteine ligase catalytic subunit)
- ALAD (aminolevulinate dehydratase)
- SOD2 (superoxide dismutase 2)
- NPC1 (NPC intracellular cholesterol transporter 1)
- PTH (parathyroid hormone)
- GOT1 (glutamic-oxaloacetic transaminase 1)
- TERT (telomerase reverse transcriptase)
- CAT (catalase)
- GPI (glucose-6-phosphate isomerase)
- CPA1 (carboxypeptidase A1)
- PCNA (proliferating cell nuclear antigen)
- PRNP (prion protein (Kanno blood group))
- CDK1 (cyclin dependent kinase 1)
- KIT (KIT proto-oncogene, receptor tyrosine kinase)

Further genes annotated to more specific terms (24):
- ABCB6 (ATP binding cassette subfamily B member 6 (LAN blood group))
- CYBB (cytochrome b-245 beta chain)
- DAXX (death domain associated protein)
- HSF1 (heat shock transcription factor 1)
- MT1A (metallothionein 1A)
- MT1B (metallothionein 1B)
- MT1DP (metallothionein 1D, pseudogene)
- MT1E (metallothionein 1E)
- MT1F (metallothionein 1F)
- MT1G (metallothionein 1G)
- MT1H (metallothionein 1H)
- MT1HL1 (metallothionein 1H like 1)
- MT1L (metallothionein 1L (pseudogene))
- MT1M (metallothionein 1M)
- MT1X (metallothionein 1X)
- MT2A (metallothionein 2A)
- MT3 (metallothionein 3)
- MT4 (metallothionein 4)
- PPP5C (protein phosphatase 5 catalytic subunit)
- SLC11A1 (solute carrier family 11 member 1)
- SLC30A1 (solute carrier family 30 member 1)
- SLC39A8 (solute carrier family 39 member 8)
- SOD1 (superoxide dismutase 1)
- SUMO1 (small ubiquitin like modifier 1)
